Organism: Homo sapiens
Source: KEA3, The Kinase Library library
Content: substrates predicted from peptide-array kinase motifs

Predicted substrates (794):
ABL1 ABLIM1 ACOT7 ADAM22 ADAM9 ADCY6 ADGRG2 ADRA1A ADRB2 AGAP2 AJM1 AKAP11 AKAP12 AKAP13 AKAP5 ALPL ALS2 ANAPC1 ANKRD27 ANKS1A ANXA2 APAF1 APBA1 APBA2 APBB2
APC APC2 ARAP1 ARAP2 ARAP3 ARFGEF1 ARHGAP11A ARHGAP15 ARHGAP17 ARHGAP19 ARHGAP20 ARHGAP21 ARHGAP22 ARHGAP23 ARHGAP30 ARHGAP31 ARHGAP4 ARHGAP45 ARHGAP9 ARHGEF12 ARHGEF17 ARHGEF2 ARHGEF28 ARHGEF7 ARID5B
ASH1L ATAD2 ATAD2B ATF1 ATF4 ATOSB ATP1B4 ATP5F1C ATP5IF1 ATP6V1C1 BAIAP2L2 BAZ2A BAZ2B BBX BCL2L11 BDP1 BEND3 BIRC6 BLTP1 BLTP3A BLVRA BMPER BRCA2 BRCC3 BRD1
BRPF3 BSN C2CD2 CAMK2A CAMSAP2 CAMSAP3 CAND1 CAPN1 CAPN2 CASKIN2 CASP9 CAVIN2 CBL CBY1 CCDC18 CCDC6 CCDC88A CCDC88B CCNY CCNYL1 CCR7 CCT3 CD22 CDC25A CDC25C
CDC27 CDCA2 CDK12 CDK13 CDK17 CDK18 CDK5R1 CDKN1A CENPC CENPI CEP112 CEP131 CEP170 CEP170B CEP41 CEP57 CEP85L CERK CERT1 CETN1 CETN2 CFTR CGN CHAF1A CHD8
CHERP CHORDC1 CHRM1 CHRNA4 CIAPIN1 CIC CLDN23 CLIP1 CLNS1A CNN3 CPSF4 CREB1 CRTC2 CRYAB CTDP1 CTDSPL2 CTNND1 CTNND2 CUEDC1 CUL4A CUX1 DAB2IP DAGLA DCAF10 DCUN1D4
DELE1 DENND2B DENND3 DENND4C DENND5B DENND6A DES DGKZ DHX57 DISP2 DLC1 DLG5 DLGAP4 DMTN DMWD DMXL1 DMXL2 DNAJC21 DOCK2 DOCK5 DOCK8 DOK3 DPH7 DSN1 DSP
DTX2 E2F7 ECT2 EEIG1 EHBP1 EI24 EIF3M EIF4G1 EIF4G3 EML3 ENDOG ENPP4 EP300 EPB41L2 EPB41L3 EPC1 EPN2 EPN3 EPS8L1 EPSTI1 ERBIN ERC1 ESR1 ESR2 EXOC2
EXPH5 EZH2 FAM117A FAM117B FAM135A FAM171B FAM199X FAM91A1 FANCD2 FASN FCMR FGD6 FGF13 FHIP1B FHOD3 FLNA FLNC FMNL2 FMNL3 FNDC3B FNIP1 FOXO1 FOXO3 FOXO4 FRMD4A
FRMD8 FRS2 FRYL FYTTD1 GAB1 GAB3 GABRB3 GALNT2 GATA6 GCSAM GEM GEMIN5 GIT2 GJD2 GLCCI1 GLI1 GLI2 GNG12 GNL3L GOPC GPHN GPR15 GPR174 GPSM2 GPSM3
GRIN2A GRIPAP1 GTF2I GTSE1 GYS1 HDAC4 HDAC5 HDAC9 HDGFL2 HDLBP HECTD4 HECW1 HERC4 HEXD HMGB1 HNRNPC HNRNPCL1 HNRNPCL2 HNRNPCL3 HNRNPCL4 HNRNPL HNRNPM HSD17B7 HSF1 HTR2A
HUWE1 ICE1 IGFBP1 INPP5E IRAG2 IRF2BP2 IRF2BPL IRS1 ISCU ITPKB ITPR3 ITPRID2 ITSN1 ITSN2 JAKMIP1 JAKMIP2 JMJD6 JPH3 JRK KANK2 KAZN KCNH2 KCNK2 KCNK3 KCNK9
KCNMA1 KCNMB4 KCNN2 KCNN3 KCNQ5 KCTD20 KIAA0586 KIAA1210 KIAA1217 KIAA1614 KIAA1671 KIDINS220 KIF13A KIF1A KIF1C KIF23 KIF27 KLC2 KLC3 KLC4 KMT2D KRCC1 LARP1 LATS1 LGR5
LIMCH1 LIN9 LMO7 LNX1 LRFN1 LRRC47 LSM7 LSP1 LSR LTV1 LURAP1 LXN LYL1 LYSMD1 LYSMD3 LZTS1 MAP1S MAP2 MAP2K1 MAP3K2 MAP3K7 MAP4 MAP7 MAPKAP1 MAPKBP1
MAPT MARCHF7 MAST2 MAST3 MAST4 MATR3 MB21D2 MCM9 MCOLN2 MCU MELK METTL22 MICALL1 MID1 MID2 MINK1 MISP MKNK1 MLLT10 MLPH MMP1 MRPL17 MRTFA MSANTD4 MTA1
MTCL1 MTCL2 MTFR1L MTMR3 MTMR4 MTSS1 MTSS2 MTUS1 MYCT1 MYH1 MYH11 MYH2 MYH3 MYH4 MYH6 MYH7 MYH8 MYLK MYO18A MYO1F MYO5B MYO7B MYO9B MYOF MYOM2
MYRIP MZT2A MZT2B N4BP3 NADK NAV1 NAV2 NAV3 NCAPD3 NCAPH2 NCF1 NCKAP5L NCOA6 NCOR2 NEB NEK6 NET1 NEURL1B NFATC1 NFATC2IP NFE2L2 NFRKB NGDN NHERF1 NHS
NHSL3 NIN NOL10 NOP56 NOP58 NSD3 NSUN5 NUDT9 NUMA1 NUP107 NUP98 OBSCN OGT ORC4 OSBPL10 OSBPL11 OSTM1 OTOP3 P2RY2 PAK6 PARD3 PARD3B PARP1 PBRM1 PCDH12
PCNX1 PCTP PDE1C PDE3A PDE3B PDE4B PDE4D PDE7B PDZD2 PDZD7 PELI1 PEX3 PFDN4 PFKFB2 PFKM PGAM1 PGAM4 PGRMC2 PHC3 PHKB PHLDA2 PHLDB2 PHLPP2 PI4KA PIEZO2
PIGB PIK3R1 PIK3R5 PIKFYVE PIM3 PIP5K1A PIP5K1B PITPNM1 PITPNM2 PKN2 PKP2 PKP3 PLA2G4C PLCD3 PLCH2 PLCL1 PLCL2 PLEC PLEKHA5 PLEKHA6 PLEKHG3 PLEKHH2 PLEKHM3 PLEKHO1 PLEKHO2
PLK1 PLS3 PML POF1B POM121 POM121C PPFIBP1 PPHLN1 PPIP5K1 PPIP5K2 PPM1H PPP1R12A PPP1R12B PPP1R12C PPP1R13L PPP1R8 PPP2R5D PPP4R4 PPP6R3 PRAM1 PREX1 PRKAG2 PRKCE PRKCI PRKCSH
PRKD1 PRKD2 PRKD3 PRM2 PROB1 PROX1 PRPF8 PRR12 PRR14 PRR5L PRRC2A PRRT3 PRXL2B PTPDC1 PTPN1 PTPN3 R3HCC1 R3HDM1 R3HDM2 RAB11FIP1 RAB11FIP2 RAB18 RAB29 RABEP1 RACGAP1
RAD9A RALGAPA1 RALGAPB RANBP2 RAP1A RAP1B RAP1GAP RAP1GAP2 RAPGEF2 RAPGEF6 RARA RARG RASGRP2 RASSF1 RBBP6 RECQL4 REEP1 REEP2 REEP3 REEP4 RELCH REM2 REPS1 REPS2 RERE
RFFL RGL1 RGS10 RGS18 RGS3 RHBDF2 RHOBTB3 RHPN2 RIMS1 RIMS2 RIMS3 RIPK2 RIPOR2 RIPOR3 RNF113A RNF157 RNF19A RNF31 ROBO1 RPAP3 RPGR RPH3A RPL13 RPL18A RPL3
RPL4 RPRD1A RPS27A RPS6KA3 RPTOR RRAD RREB1 RRP1B RSBN1 RUSC2 SACK1B SAMSN1 SASH1 SAXO6 SCEL SCLT1 SCN11A SCN7A SELENON SENP2 SENP7 SETD1A SF1 SGO2 SH2D3C
SH3BP2 SH3BP4 SH3RF1 SH3RF3 SHANK3 SHC1 SHC3 SHROOM2 SHROOM3 SHROOM4 SIPA1L1 SIPA1L3 SKAP2 SKIC2 SLA SLC12A4 SLC12A6 SLC14A2 SLC18B1 SLC20A2 SLC24A2 SLC2A13 SLC45A4 SLC4A2 SLC7A2
SLC8A1 SLC8A3 SLC8B1 SLC9A3 SLC9A5 SLK SLX4 SMAD2 SMC5 SMTN SNAI1 SNRK SNTB2 SNURF SON SOS1 SP100 SP140 SPAG5 SPAG9 SPAST SPATS2 SPATS2L SPECC1 SPG11
SPHK2 SPIRE1 SPIRE2 SPTBN2 SRCAP SRGAP1 SRGAP2 SRRM2 SRSF1 SRSF10 SRSF2 SSH1 SSH2 SSH3 STAR STARD13 STARD8 STAT2 STIM2 STIP1 STRN3 STXBP5 STXBP5L SUCO SUGP2
SUPT16H SYN1 SYNE2 SYNJ1 SYNPO TAB2 TAF15 TASOR2 TBC1D1 TBC1D10C TBC1D22B TBC1D4 TC2N TCEA1 TCF20 TDP1 TERF2IP TFAM TFAP2A THOC2 THOP1 THRAP3 TIAM1 TJP2 TLK1
TMCC1 TMCC2 TMCC3 TMEM200A TMEM201 TMEM9B TNFRSF10A TNNI3 TNRC6B TNS1 TOR4A TP53BP2 TP53I11 TP53RK TPH1 TRA2A TRA2B TRAF6 TRAK1 TRAK2 TRIM17 TRIM2 TRIM3 TRIP12 TRMT2A
TRPM2 TRPS1 TRPV1 TTK TTN TUSC2 UBA52 UBB UBC UBE2O UBE3A UBR1 UBR5 UBTF ULK1 USP13 USP40 USP8 UTP14A UVSSA VCP VIPAS39 VPS13D VPS50 VPS51
WASHC2C WDFY3 WDR1 XAF1 YLPM1 ZBTB44 ZC3HAV1 ZDHHC5 ZFC3H1 ZFP36L2 ZFP91 ZNF106 ZNF219 ZNF318 ZNF337 ZNF561 ZNF609 ZNRF2 ZRANB1

Kinase: BRSK2 (BR serine/threonine kinase 2)
